# signal sequence receptor activity

Organism: Mus musculus
Source: Gene Ontology annotations
Aspect: molecular function
Evidence codes: IBA biological aspect of ancestor; ISO sequence orthology

Binding to a signal sequence, a short stretch of amino acids found in a protein that acts as a signal for its proper localization in the cell.

Genes annotated directly (3):
- Sec61a2 (SEC61 translocon subunit alpha 2): enables, IBA
- Sec61a1 (SEC61 translocon subunit alpha 1): enables, IBA
- Ap2m1 (adaptor-related protein complex 2, mu 1 subunit): enables, ISO

Further genes annotated to more specific terms (15):
Cemip, Kdelr1, Kdelr2, Kdelr3, Pex13, Pex19, Pex39, Pex5, Pex5l, Pex7, Srp14, Srp54a, Srp54c, Srp68, Tomm20

Identifier: GO:0005048
Parent terms: is a molecular_function
Child terms with annotated genes: peroxisome signal sequence receptor activity (6); endoplasmic reticulum signal sequence receptor activity (4); ER lumen protein retrieval receptor activity (4); mitochondrial signal sequence receptor activity (1)
